Organism: Homo sapiens
Source: miEAA, NPInter mature

microRNAs (10):
hsa-miR-379-3p, hsa-miR-214-5p, hsa-miR-376b-3p, hsa-miR-224-5p, hsa-miR-1224-3p, hsa-miR-760, hsa-miR-449a, hsa-miR-495-3p, hsa-miR-34c-5p, hsa-miR-449b-3p

microRNA set: NONHSAG025680
